GO term: DNA replication preinitiation complex
Species: Sus scrofa
Database: Gene Ontology annotations
Description: A protein-DNA complex assembled at eukaryotic DNA replication origins immediately prior to the initiation of DNA replication. The preinitiation complex is formed by the assembly of additional proteins onto an existing prereplicative complex. In budding yeast, the additional proteins might include Cdc45p, Sld2p, Sld3p, Dpb11p, DNA polymerases, and others; in fission yeast the GINS complex is present.
Identifier: GO:0031261
Synonyms: pre-IC
Parent terms: is a protein-DNA complex; is a nuclear protein-containing complex; part of nucleoplasm
Child terms with annotated genes: GINS complex (5); CMG complex (7)
Aspect: cellular component
Evidence codes: IBA biological aspect of ancestor

Genes annotated directly (2):
- CDC45 (cell division cycle 45): part of, IBA
- ORC3 (origin recognition complex subunit 3): part of, IBA

Further genes annotated to more specific terms (8):
- GINS1 (GINS complex subunit 1)
- GINS2 (GINS complex subunit 2)
- GINS3 (GINS complex subunit 3)
- GINS4 (GINS complex subunit 4)
- MCM3 (minichromosome maintenance complex component 3)
- MCM5 (minichromosome maintenance complex component 5)
- MCM7 (minichromosome maintenance complex component 7)
- SLC5A8 (solute carrier family 5 member 8)
